Set: NOL10
Species: Homo sapiens
Database: Enrichr library BioPlex 2017
Set type: proteins that physically interact with the named protein or belong to its complex
Resource: http://bioplex.hms.harvard.edu/

Genes (11):
DGCR8, NAT10, FGF3, AATF, CCT3, RPS2, WDR46, DDX47, CCT7, NGDN, PPAN
